microRNA set: protease binding (GO:0002020)
Species: Homo sapiens
Database: miEAA, GO Annotations indirect mature

microRNAs (1128):
hsa-let-7a-3p, hsa-let-7a-5p, hsa-let-7b-3p, hsa-let-7b-5p, hsa-let-7c-5p, hsa-let-7d-5p, hsa-let-7e-5p, hsa-let-7f-1-3p, hsa-let-7f-2-3p, hsa-let-7f-5p, hsa-let-7g-5p, hsa-let-7i-5p, hsa-miR-1-3p, hsa-miR-100-5p, hsa-miR-101-3p, hsa-miR-103a-3p, hsa-miR-106a-3p, hsa-miR-106a-5p, hsa-miR-106b-3p, hsa-miR-106b-5p, hsa-miR-107, hsa-miR-10a-5p, hsa-miR-10b-5p, hsa-miR-1179, hsa-miR-1180-3p,
hsa-miR-1182, hsa-miR-1184, hsa-miR-1185-1-3p, hsa-miR-1185-2-3p, hsa-miR-1197, hsa-miR-1199-5p, hsa-miR-1205, hsa-miR-1207-3p, hsa-miR-1207-5p, hsa-miR-1208, hsa-miR-122-3p, hsa-miR-122-5p, hsa-miR-1224-3p, hsa-miR-1225-3p, hsa-miR-1226-3p, hsa-miR-1226-5p, hsa-miR-1227-3p, hsa-miR-1228-3p, hsa-miR-1229-5p, hsa-miR-1231, hsa-miR-1233-3p, hsa-miR-1233-5p, hsa-miR-1237-3p, hsa-miR-1238-3p, hsa-miR-1238-5p,
hsa-miR-124-3p, hsa-miR-124-5p, hsa-miR-1245a, hsa-miR-1246, hsa-miR-1247-3p, hsa-miR-1247-5p, hsa-miR-1248, hsa-miR-1249-5p, hsa-miR-1250-3p, hsa-miR-1251-3p, hsa-miR-1252-3p, hsa-miR-1253, hsa-miR-1255a, hsa-miR-1255b-2-3p, hsa-miR-1255b-5p, hsa-miR-125a-3p, hsa-miR-125a-5p, hsa-miR-125b-1-3p, hsa-miR-125b-2-3p, hsa-miR-125b-5p, hsa-miR-126-3p, hsa-miR-126-5p, hsa-miR-1260a, hsa-miR-1260b, hsa-miR-1262,
hsa-miR-1264, hsa-miR-1266-3p, hsa-miR-127-3p, hsa-miR-127-5p, hsa-miR-1270, hsa-miR-1271-5p, hsa-miR-1272, hsa-miR-1273h-5p, hsa-miR-1275, hsa-miR-1277-5p, hsa-miR-128-3p, hsa-miR-1283, hsa-miR-1284, hsa-miR-1285-3p, hsa-miR-1287-5p, hsa-miR-1289, hsa-miR-129-1-3p, hsa-miR-129-5p, hsa-miR-1292-5p, hsa-miR-1293, hsa-miR-1294, hsa-miR-1295a, hsa-miR-1295b-3p, hsa-miR-1296-3p, hsa-miR-1297,
hsa-miR-1301-3p, hsa-miR-1304-3p, hsa-miR-1304-5p, hsa-miR-1305, hsa-miR-1306-5p, hsa-miR-1307-3p, hsa-miR-130a-3p, hsa-miR-130a-5p, hsa-miR-130b-3p, hsa-miR-130b-5p, hsa-miR-132-3p, hsa-miR-133a-3p, hsa-miR-134-5p, hsa-miR-1343-3p, hsa-miR-1343-5p, hsa-miR-135a-5p, hsa-miR-136-3p, hsa-miR-136-5p, hsa-miR-138-5p, hsa-miR-139-5p, hsa-miR-140-3p, hsa-miR-140-5p, hsa-miR-141-5p, hsa-miR-142-3p, hsa-miR-142-5p,
hsa-miR-143-3p, hsa-miR-144-3p, hsa-miR-144-5p, hsa-miR-145-3p, hsa-miR-145-5p, hsa-miR-1468-3p, hsa-miR-146a-5p, hsa-miR-148a-3p, hsa-miR-148a-5p, hsa-miR-148b-3p, hsa-miR-149-3p, hsa-miR-149-5p, hsa-miR-150-3p, hsa-miR-150-5p, hsa-miR-151a-5p, hsa-miR-152-3p, hsa-miR-153-3p, hsa-miR-153-5p, hsa-miR-1537-5p, hsa-miR-155-3p, hsa-miR-155-5p, hsa-miR-1587, hsa-miR-15a-3p, hsa-miR-15a-5p, hsa-miR-15b-5p,
hsa-miR-16-1-3p, hsa-miR-16-5p, hsa-miR-17-3p, hsa-miR-17-5p, hsa-miR-181a-5p, hsa-miR-181b-5p, hsa-miR-181c-3p, hsa-miR-181c-5p, hsa-miR-181d-5p, hsa-miR-182-5p, hsa-miR-1827, hsa-miR-183-3p, hsa-miR-183-5p, hsa-miR-184, hsa-miR-185-3p, hsa-miR-185-5p, hsa-miR-186-3p, hsa-miR-186-5p, hsa-miR-187-3p, hsa-miR-187-5p, hsa-miR-188-3p, hsa-miR-18a-3p, hsa-miR-18a-5p, hsa-miR-18b-5p, hsa-miR-1909-3p,
hsa-miR-190a-3p, hsa-miR-190b-5p, hsa-miR-191-5p, hsa-miR-1910-3p, hsa-miR-1910-5p, hsa-miR-1914-3p, hsa-miR-1915-3p, hsa-miR-192-5p, hsa-miR-193b-3p, hsa-miR-193b-5p, hsa-miR-194-3p, hsa-miR-195-5p, hsa-miR-196a-5p, hsa-miR-196b-5p, hsa-miR-197-5p, hsa-miR-1972, hsa-miR-1976, hsa-miR-199a-3p, hsa-miR-199a-5p, hsa-miR-199b-3p, hsa-miR-199b-5p, hsa-miR-19a-3p, hsa-miR-19a-5p, hsa-miR-19b-3p, hsa-miR-200a-3p,
hsa-miR-200a-5p, hsa-miR-200b-3p, hsa-miR-200b-5p, hsa-miR-200c-3p, hsa-miR-202-3p, hsa-miR-203a-3p, hsa-miR-203b-3p, hsa-miR-204-5p, hsa-miR-205-3p, hsa-miR-205-5p, hsa-miR-206, hsa-miR-20a-5p, hsa-miR-20b-5p, hsa-miR-21-5p, hsa-miR-210-3p, hsa-miR-211-5p, hsa-miR-2110, hsa-miR-2114-3p, hsa-miR-2114-5p, hsa-miR-2115-5p, hsa-miR-2116-3p, hsa-miR-212-3p, hsa-miR-212-5p, hsa-miR-214-3p, hsa-miR-214-5p,
hsa-miR-215-5p, hsa-miR-216a-3p, hsa-miR-216a-5p, hsa-miR-216b-3p, hsa-miR-218-5p, hsa-miR-219a-1-3p, hsa-miR-22-3p, hsa-miR-221-3p, hsa-miR-221-5p, hsa-miR-222-3p, hsa-miR-222-5p, hsa-miR-223-3p, hsa-miR-223-5p, hsa-miR-224-5p, hsa-miR-2276-3p, hsa-miR-2276-5p, hsa-miR-2277-3p, hsa-miR-2278, hsa-miR-2355-3p, hsa-miR-2392, hsa-miR-23a-3p, hsa-miR-23b-3p, hsa-miR-23c, hsa-miR-24-2-5p, hsa-miR-24-3p,
hsa-miR-2467-3p, hsa-miR-2467-5p, hsa-miR-25-3p, hsa-miR-25-5p, hsa-miR-2681-5p, hsa-miR-2682-3p, hsa-miR-2682-5p, hsa-miR-26a-1-3p, hsa-miR-26a-5p, hsa-miR-26b-3p, hsa-miR-26b-5p, hsa-miR-27a-3p, hsa-miR-27b-3p, hsa-miR-28-3p, hsa-miR-28-5p, hsa-miR-296-3p, hsa-miR-298, hsa-miR-299-5p, hsa-miR-29a-3p, hsa-miR-29a-5p, hsa-miR-29b-1-5p, hsa-miR-29b-3p, hsa-miR-29c-3p, hsa-miR-300, hsa-miR-301a-3p,
hsa-miR-301b-3p, hsa-miR-302a-3p, hsa-miR-302a-5p, hsa-miR-302b-3p, hsa-miR-302b-5p, hsa-miR-302c-3p, hsa-miR-302c-5p, hsa-miR-302d-3p, hsa-miR-302d-5p, hsa-miR-302e, hsa-miR-3064-3p, hsa-miR-3064-5p, hsa-miR-3065-3p, hsa-miR-3065-5p, hsa-miR-30a-5p, hsa-miR-30b-3p, hsa-miR-30b-5p, hsa-miR-30c-1-3p, hsa-miR-30c-2-3p, hsa-miR-30c-5p, hsa-miR-30d-5p, hsa-miR-30e-5p, hsa-miR-3117-3p, hsa-miR-3118, hsa-miR-3121-3p,
hsa-miR-3122, hsa-miR-3123, hsa-miR-3124-3p, hsa-miR-3127-3p, hsa-miR-3130-3p, hsa-miR-3132, hsa-miR-3133, hsa-miR-3135b, hsa-miR-3138, hsa-miR-3143, hsa-miR-3144-3p, hsa-miR-3145-5p, hsa-miR-3149, hsa-miR-3150b-3p, hsa-miR-3152-5p, hsa-miR-3153, hsa-miR-3155a, hsa-miR-3155b, hsa-miR-3156-3p, hsa-miR-3157-5p, hsa-miR-3160-5p, hsa-miR-3164, hsa-miR-3165, hsa-miR-3169, hsa-miR-3171,
hsa-miR-3173-3p, hsa-miR-3174, hsa-miR-3183, hsa-miR-3184-5p, hsa-miR-3185, hsa-miR-3186-5p, hsa-miR-3187-5p, hsa-miR-3188, hsa-miR-3191-5p, hsa-miR-3198, hsa-miR-32-5p, hsa-miR-3200-5p, hsa-miR-3201, hsa-miR-320a-3p, hsa-miR-324-3p, hsa-miR-324-5p, hsa-miR-328-5p, hsa-miR-329-3p, hsa-miR-330-3p, hsa-miR-331-3p, hsa-miR-331-5p, hsa-miR-335-3p, hsa-miR-335-5p, hsa-miR-338-3p, hsa-miR-339-5p,
hsa-miR-33a-3p, hsa-miR-33a-5p, hsa-miR-33b-5p, hsa-miR-340-5p, hsa-miR-346, hsa-miR-34a-3p, hsa-miR-34a-5p, hsa-miR-34b-3p, hsa-miR-34b-5p, hsa-miR-34c-5p, hsa-miR-3529-3p, hsa-miR-3529-5p, hsa-miR-3605-5p, hsa-miR-3606-3p, hsa-miR-3609, hsa-miR-3612, hsa-miR-3613-3p, hsa-miR-3614-3p, hsa-miR-3615, hsa-miR-3616-5p, hsa-miR-3617-5p, hsa-miR-3618, hsa-miR-3619-3p, hsa-miR-362-3p, hsa-miR-3620-5p,
hsa-miR-3622b-5p, hsa-miR-363-5p, hsa-miR-3646, hsa-miR-3650, hsa-miR-3652, hsa-miR-3658, hsa-miR-365a-3p, hsa-miR-3661, hsa-miR-3664-5p, hsa-miR-3665, hsa-miR-3666, hsa-miR-3667-3p, hsa-miR-367-5p, hsa-miR-3672, hsa-miR-3679-3p, hsa-miR-3680-5p, hsa-miR-3681-3p, hsa-miR-3682-3p, hsa-miR-3686, hsa-miR-3688-3p, hsa-miR-3689a-3p, hsa-miR-3689b-3p, hsa-miR-3689c, hsa-miR-3689d, hsa-miR-369-3p,
hsa-miR-3692-5p, hsa-miR-371b-5p, hsa-miR-372-3p, hsa-miR-373-3p, hsa-miR-373-5p, hsa-miR-374a-5p, hsa-miR-374b-5p, hsa-miR-375-3p, hsa-miR-376c-3p, hsa-miR-377-3p, hsa-miR-379-5p, hsa-miR-381-3p, hsa-miR-382-3p, hsa-miR-382-5p, hsa-miR-383-3p, hsa-miR-3909, hsa-miR-3910, hsa-miR-3911, hsa-miR-3913-3p, hsa-miR-3913-5p, hsa-miR-3919, hsa-miR-3922-5p, hsa-miR-3928-5p, hsa-miR-3929, hsa-miR-3940-3p,
hsa-miR-3941, hsa-miR-3942-3p, hsa-miR-3942-5p, hsa-miR-3975, hsa-miR-3977, hsa-miR-3978, hsa-miR-409-3p, hsa-miR-409-5p, hsa-miR-410-3p, hsa-miR-412-3p, hsa-miR-421, hsa-miR-423-5p, hsa-miR-424-5p, hsa-miR-425-5p, hsa-miR-4251, hsa-miR-4252, hsa-miR-4253, hsa-miR-4257, hsa-miR-4258, hsa-miR-4262, hsa-miR-4266, hsa-miR-4267, hsa-miR-4270, hsa-miR-4271, hsa-miR-4276,
hsa-miR-4277, hsa-miR-4279, hsa-miR-4284, hsa-miR-4286, hsa-miR-4287, hsa-miR-4289, hsa-miR-429, hsa-miR-4290, hsa-miR-4292, hsa-miR-4294, hsa-miR-4295, hsa-miR-4297, hsa-miR-4301, hsa-miR-4303, hsa-miR-4306, hsa-miR-4307, hsa-miR-4308, hsa-miR-4309, hsa-miR-4316, hsa-miR-432-5p, hsa-miR-4324, hsa-miR-4326, hsa-miR-4327, hsa-miR-4422, hsa-miR-4423-5p,
hsa-miR-4424, hsa-miR-4426, hsa-miR-4428, hsa-miR-4430, hsa-miR-4433a-3p, hsa-miR-4433b-3p, hsa-miR-4434, hsa-miR-4438, hsa-miR-4441, hsa-miR-4442, hsa-miR-4443, hsa-miR-4446-5p, hsa-miR-4447, hsa-miR-4448, hsa-miR-4451, hsa-miR-4452, hsa-miR-4453, hsa-miR-4455, hsa-miR-4457, hsa-miR-4458, hsa-miR-4465, hsa-miR-4468, hsa-miR-4469, hsa-miR-4471, hsa-miR-4472,
hsa-miR-4476, hsa-miR-4477a, hsa-miR-4478, hsa-miR-448, hsa-miR-4481, hsa-miR-4483, hsa-miR-4486, hsa-miR-4492, hsa-miR-4493, hsa-miR-4495, hsa-miR-4498, hsa-miR-449a, hsa-miR-449b-3p, hsa-miR-449b-5p, hsa-miR-449c-5p, hsa-miR-4500, hsa-miR-4505, hsa-miR-450a-1-3p, hsa-miR-450b-5p, hsa-miR-4510, hsa-miR-4516, hsa-miR-4517, hsa-miR-451a, hsa-miR-452-5p, hsa-miR-4521,
hsa-miR-4524a-3p, hsa-miR-4524b-3p, hsa-miR-4525, hsa-miR-4531, hsa-miR-4533, hsa-miR-4534, hsa-miR-4538, hsa-miR-4539, hsa-miR-454-3p, hsa-miR-455-3p, hsa-miR-4635, hsa-miR-4638-5p, hsa-miR-4639-3p, hsa-miR-4640-3p, hsa-miR-4640-5p, hsa-miR-4643, hsa-miR-4644, hsa-miR-4646-3p, hsa-miR-4647, hsa-miR-4649-3p, hsa-miR-4649-5p, hsa-miR-4650-3p, hsa-miR-4650-5p, hsa-miR-4651, hsa-miR-4652-3p,
hsa-miR-4653-3p, hsa-miR-4656, hsa-miR-4659a-3p, hsa-miR-4659b-3p, hsa-miR-466, hsa-miR-4660, hsa-miR-4662a-5p, hsa-miR-4662b, hsa-miR-4663, hsa-miR-4665-5p, hsa-miR-4666a-3p, hsa-miR-4667-3p, hsa-miR-4668-3p, hsa-miR-4668-5p, hsa-miR-4670-3p, hsa-miR-4672, hsa-miR-4675, hsa-miR-4677-3p, hsa-miR-4678, hsa-miR-4681, hsa-miR-4682, hsa-miR-4683, hsa-miR-4685-3p, hsa-miR-4687-3p, hsa-miR-4687-5p,
hsa-miR-4690-5p, hsa-miR-4691-3p, hsa-miR-4691-5p, hsa-miR-4694-5p, hsa-miR-4695-5p, hsa-miR-4697-3p, hsa-miR-4701-3p, hsa-miR-4703-5p, hsa-miR-4705, hsa-miR-4707-3p, hsa-miR-4708-3p, hsa-miR-4708-5p, hsa-miR-4709-3p, hsa-miR-4709-5p, hsa-miR-4710, hsa-miR-4711-3p, hsa-miR-4713-5p, hsa-miR-4715-3p, hsa-miR-4716-3p, hsa-miR-4717-3p, hsa-miR-4717-5p, hsa-miR-4718, hsa-miR-4719, hsa-miR-4720-5p, hsa-miR-4722-3p,
hsa-miR-4723-3p, hsa-miR-4723-5p, hsa-miR-4725-3p, hsa-miR-4726-3p, hsa-miR-4726-5p, hsa-miR-4728-3p, hsa-miR-4728-5p, hsa-miR-4729, hsa-miR-4731-3p, hsa-miR-4731-5p, hsa-miR-4735-3p, hsa-miR-4735-5p, hsa-miR-4736, hsa-miR-4738-3p, hsa-miR-4738-5p, hsa-miR-4740-3p, hsa-miR-4741, hsa-miR-4743-5p, hsa-miR-4745-5p, hsa-miR-4747-3p, hsa-miR-4747-5p, hsa-miR-4753-3p, hsa-miR-4753-5p, hsa-miR-4756-3p, hsa-miR-4757-5p,
hsa-miR-4758-5p, hsa-miR-4759, hsa-miR-4762-3p, hsa-miR-4763-3p, hsa-miR-4763-5p, hsa-miR-4768-5p, hsa-miR-4770, hsa-miR-4772-3p, hsa-miR-4774-3p, hsa-miR-4775, hsa-miR-4776-5p, hsa-miR-4777-5p, hsa-miR-4778-3p, hsa-miR-4779, hsa-miR-4781-5p, hsa-miR-4784, hsa-miR-4786-3p, hsa-miR-4786-5p, hsa-miR-4789-5p, hsa-miR-4791, hsa-miR-4793-3p, hsa-miR-4794, hsa-miR-4795-3p, hsa-miR-4795-5p, hsa-miR-4796-3p,
hsa-miR-4798-3p, hsa-miR-4799-3p, hsa-miR-4800-5p, hsa-miR-4801, hsa-miR-4803, hsa-miR-483-3p, hsa-miR-484, hsa-miR-485-5p, hsa-miR-486-3p, hsa-miR-486-5p, hsa-miR-488-3p, hsa-miR-490-3p, hsa-miR-491-5p, hsa-miR-494-3p, hsa-miR-495-3p, hsa-miR-495-5p, hsa-miR-497-5p, hsa-miR-498-5p, hsa-miR-4999-5p, hsa-miR-5001-5p, hsa-miR-5002-5p, hsa-miR-5003-5p, hsa-miR-5008-5p, hsa-miR-5009-3p, hsa-miR-500a-3p,
hsa-miR-501-5p, hsa-miR-5010-5p, hsa-miR-5011-5p, hsa-miR-503-5p, hsa-miR-504-3p, hsa-miR-504-5p, hsa-miR-5047, hsa-miR-505-3p, hsa-miR-505-5p, hsa-miR-506-3p, hsa-miR-506-5p, hsa-miR-508-3p, hsa-miR-508-5p, hsa-miR-5089-5p, hsa-miR-5091, hsa-miR-5093, hsa-miR-5094, hsa-miR-510-3p, hsa-miR-511-3p, hsa-miR-512-3p, hsa-miR-513a-3p, hsa-miR-513b-3p, hsa-miR-513c-3p, hsa-miR-516a-3p, hsa-miR-516b-3p,
hsa-miR-5186, hsa-miR-5189-5p, hsa-miR-518a-5p, hsa-miR-518c-3p, hsa-miR-518d-5p, hsa-miR-518e-5p, hsa-miR-518f-5p, hsa-miR-5192, hsa-miR-5193, hsa-miR-5194, hsa-miR-5196-3p, hsa-miR-5196-5p, hsa-miR-5197-5p, hsa-miR-519a-3p, hsa-miR-519a-5p, hsa-miR-519b-3p, hsa-miR-519b-5p, hsa-miR-519c-3p, hsa-miR-519c-5p, hsa-miR-519d-3p, hsa-miR-519d-5p, hsa-miR-520a-3p, hsa-miR-520b-3p, hsa-miR-520c-3p, hsa-miR-520c-5p,
hsa-miR-520d-3p, hsa-miR-520d-5p, hsa-miR-520e-3p, hsa-miR-520f-3p, hsa-miR-520g-3p, hsa-miR-520g-5p, hsa-miR-520h, hsa-miR-521, hsa-miR-522-5p, hsa-miR-523-5p, hsa-miR-524-5p, hsa-miR-526a-5p, hsa-miR-526b-3p, hsa-miR-526b-5p, hsa-miR-527, hsa-miR-532-3p, hsa-miR-539-5p, hsa-miR-544a, hsa-miR-548ac, hsa-miR-548ae-3p, hsa-miR-548ah-3p, hsa-miR-548ah-5p, hsa-miR-548aj-3p, hsa-miR-548aj-5p, hsa-miR-548am-3p,
hsa-miR-548aq-3p, hsa-miR-548at-5p, hsa-miR-548aw, hsa-miR-548az-5p, hsa-miR-548b-3p, hsa-miR-548bb-3p, hsa-miR-548c-3p, hsa-miR-548d-3p, hsa-miR-548f-5p, hsa-miR-548g-5p, hsa-miR-548h-3p, hsa-miR-548j-3p, hsa-miR-548n, hsa-miR-548t-5p, hsa-miR-548x-3p, hsa-miR-548x-5p, hsa-miR-548z, hsa-miR-552-5p, hsa-miR-556-5p, hsa-miR-5580-3p, hsa-miR-5581-5p, hsa-miR-5582-3p, hsa-miR-5582-5p, hsa-miR-5586-3p, hsa-miR-5587-3p,
hsa-miR-5588-5p, hsa-miR-5589-5p, hsa-miR-5590-3p, hsa-miR-561-5p, hsa-miR-5680, hsa-miR-5681a, hsa-miR-5683, hsa-miR-5688, hsa-miR-5689, hsa-miR-569, hsa-miR-5690, hsa-miR-5692a, hsa-miR-5692b, hsa-miR-5692c, hsa-miR-5693, hsa-miR-5695, hsa-miR-5696, hsa-miR-5697, hsa-miR-5698, hsa-miR-5699-5p, hsa-miR-5700, hsa-miR-5702, hsa-miR-5703, hsa-miR-5704, hsa-miR-571,
hsa-miR-573, hsa-miR-5739, hsa-miR-574-5p, hsa-miR-576-5p, hsa-miR-578, hsa-miR-5787, hsa-miR-580-5p, hsa-miR-581, hsa-miR-583, hsa-miR-584-3p, hsa-miR-586, hsa-miR-590-3p, hsa-miR-593-3p, hsa-miR-596, hsa-miR-600, hsa-miR-603, hsa-miR-605-3p, hsa-miR-605-5p, hsa-miR-6074, hsa-miR-6076, hsa-miR-608, hsa-miR-6081, hsa-miR-6083, hsa-miR-6088, hsa-miR-6089,
hsa-miR-6090, hsa-miR-612, hsa-miR-6126, hsa-miR-6127, hsa-miR-6128, hsa-miR-6129, hsa-miR-613, hsa-miR-6130, hsa-miR-6133, hsa-miR-6134, hsa-miR-615-3p, hsa-miR-616-5p, hsa-miR-618, hsa-miR-619-5p, hsa-miR-620, hsa-miR-622, hsa-miR-625-5p, hsa-miR-626, hsa-miR-629-5p, hsa-miR-630, hsa-miR-631, hsa-miR-637, hsa-miR-638, hsa-miR-640, hsa-miR-641,
hsa-miR-642a-5p, hsa-miR-646, hsa-miR-647, hsa-miR-6499-3p, hsa-miR-650, hsa-miR-6501-5p, hsa-miR-6504-3p, hsa-miR-6504-5p, hsa-miR-6506-5p, hsa-miR-6507-5p, hsa-miR-6508-3p, hsa-miR-651-3p, hsa-miR-6511a-5p, hsa-miR-6511b-5p, hsa-miR-6512-3p, hsa-miR-6513-3p, hsa-miR-6513-5p, hsa-miR-6514-3p, hsa-miR-6514-5p, hsa-miR-6515-3p, hsa-miR-6515-5p, hsa-miR-6516-5p, hsa-miR-653-5p, hsa-miR-655-5p, hsa-miR-657,
hsa-miR-660-3p, hsa-miR-661, hsa-miR-663a, hsa-miR-664a-5p, hsa-miR-665, hsa-miR-6715b-3p, hsa-miR-6716-5p, hsa-miR-6720-5p, hsa-miR-6721-5p, hsa-miR-6722-3p, hsa-miR-6727-3p, hsa-miR-6728-3p, hsa-miR-6729-5p, hsa-miR-6730-5p, hsa-miR-6731-5p, hsa-miR-6732-3p, hsa-miR-6733-5p, hsa-miR-6734-3p, hsa-miR-6734-5p, hsa-miR-6736-3p, hsa-miR-6736-5p, hsa-miR-6738-5p, hsa-miR-6739-5p, hsa-miR-6741-3p, hsa-miR-6741-5p,
hsa-miR-6742-3p, hsa-miR-6744-3p, hsa-miR-6744-5p, hsa-miR-6745, hsa-miR-6746-5p, hsa-miR-6747-3p, hsa-miR-6747-5p, hsa-miR-6748-5p, hsa-miR-6749-3p, hsa-miR-6750-5p, hsa-miR-6751-3p, hsa-miR-6751-5p, hsa-miR-6752-5p, hsa-miR-6753-3p, hsa-miR-6754-3p, hsa-miR-6754-5p, hsa-miR-6755-3p, hsa-miR-6756-3p, hsa-miR-6756-5p, hsa-miR-6758-3p, hsa-miR-6758-5p, hsa-miR-676-3p, hsa-miR-676-5p, hsa-miR-6760-3p, hsa-miR-6760-5p,
hsa-miR-6764-5p, hsa-miR-6765-3p, hsa-miR-6765-5p, hsa-miR-6766-5p, hsa-miR-6768-3p, hsa-miR-6768-5p, hsa-miR-6769b-3p, hsa-miR-6770-5p, hsa-miR-6771-5p, hsa-miR-6776-5p, hsa-miR-6777-3p, hsa-miR-6778-3p, hsa-miR-6778-5p, hsa-miR-6779-5p, hsa-miR-6780a-3p, hsa-miR-6780a-5p, hsa-miR-6780b-5p, hsa-miR-6781-3p, hsa-miR-6782-5p, hsa-miR-6783-3p, hsa-miR-6783-5p, hsa-miR-6785-5p, hsa-miR-6787-3p, hsa-miR-6788-5p, hsa-miR-6789-3p,
hsa-miR-6790-3p, hsa-miR-6791-5p, hsa-miR-6792-3p, hsa-miR-6793-3p, hsa-miR-6794-3p, hsa-miR-6794-5p, hsa-miR-6795-3p, hsa-miR-6795-5p, hsa-miR-6797-3p, hsa-miR-6797-5p, hsa-miR-6799-5p, hsa-miR-6802-5p, hsa-miR-6803-5p, hsa-miR-6804-3p, hsa-miR-6804-5p, hsa-miR-6805-5p, hsa-miR-6806-3p, hsa-miR-6807-5p, hsa-miR-6808-5p, hsa-miR-6809-3p, hsa-miR-6809-5p, hsa-miR-6811-5p, hsa-miR-6812-3p, hsa-miR-6813-3p, hsa-miR-6814-5p,
hsa-miR-6815-3p, hsa-miR-6815-5p, hsa-miR-6817-3p, hsa-miR-6818-3p, hsa-miR-6820-3p, hsa-miR-6821-3p, hsa-miR-6822-5p, hsa-miR-6823-3p, hsa-miR-6825-5p, hsa-miR-6826-3p, hsa-miR-6826-5p, hsa-miR-6827-5p, hsa-miR-6828-5p, hsa-miR-6829-5p, hsa-miR-6830-5p, hsa-miR-6832-3p, hsa-miR-6832-5p, hsa-miR-6833-3p, hsa-miR-6834-5p, hsa-miR-6835-3p, hsa-miR-6835-5p, hsa-miR-6837-3p, hsa-miR-6838-5p, hsa-miR-6840-3p, hsa-miR-6842-3p,
hsa-miR-6842-5p, hsa-miR-6843-3p, hsa-miR-6845-3p, hsa-miR-6847-5p, hsa-miR-6848-3p, hsa-miR-6849-3p, hsa-miR-6850-3p, hsa-miR-6851-5p, hsa-miR-6852-3p, hsa-miR-6856-5p, hsa-miR-6860, hsa-miR-6861-5p, hsa-miR-6862-5p, hsa-miR-6864-3p, hsa-miR-6865-3p, hsa-miR-6865-5p, hsa-miR-6867-3p, hsa-miR-6867-5p, hsa-miR-6868-3p, hsa-miR-6868-5p, hsa-miR-6870-5p, hsa-miR-6871-5p, hsa-miR-6873-3p, hsa-miR-6875-3p, hsa-miR-6876-3p,
hsa-miR-6876-5p, hsa-miR-6878-3p, hsa-miR-6878-5p, hsa-miR-6880-5p, hsa-miR-6881-3p, hsa-miR-6882-5p, hsa-miR-6883-3p, hsa-miR-6883-5p, hsa-miR-6884-5p, hsa-miR-6885-5p, hsa-miR-6887-3p, hsa-miR-6887-5p, hsa-miR-6888-5p, hsa-miR-6890-3p, hsa-miR-6891-5p, hsa-miR-6892-3p, hsa-miR-6893-5p, hsa-miR-6894-3p, hsa-miR-6894-5p, hsa-miR-6895-3p, hsa-miR-7-1-3p, hsa-miR-7-2-3p, hsa-miR-7-5p, hsa-miR-708-5p, hsa-miR-7106-5p,
hsa-miR-7107-3p, hsa-miR-7109-5p, hsa-miR-7110-3p, hsa-miR-7110-5p, hsa-miR-7111-3p, hsa-miR-7111-5p, hsa-miR-7113-3p, hsa-miR-7114-5p, hsa-miR-7150, hsa-miR-7151-3p, hsa-miR-7154-3p, hsa-miR-7159-5p, hsa-miR-7160-5p, hsa-miR-7162-3p, hsa-miR-7162-5p, hsa-miR-744-3p, hsa-miR-744-5p, hsa-miR-759, hsa-miR-762, hsa-miR-765, hsa-miR-766-3p, hsa-miR-766-5p, hsa-miR-767-5p, hsa-miR-769-3p, hsa-miR-769-5p,
hsa-miR-7703, hsa-miR-7704, hsa-miR-7847-3p, hsa-miR-7851-3p, hsa-miR-7854-3p, hsa-miR-7974, hsa-miR-7977, hsa-miR-802, hsa-miR-8053, hsa-miR-8055, hsa-miR-8059, hsa-miR-8064, hsa-miR-8071, hsa-miR-8073, hsa-miR-8076, hsa-miR-8077, hsa-miR-8079, hsa-miR-8081, hsa-miR-8082, hsa-miR-8083, hsa-miR-8085, hsa-miR-8485, hsa-miR-873-5p, hsa-miR-874-5p, hsa-miR-875-5p,
hsa-miR-877-3p, hsa-miR-877-5p, hsa-miR-887-5p, hsa-miR-888-5p, hsa-miR-891a-5p, hsa-miR-892c-5p, hsa-miR-9-3p, hsa-miR-9-5p, hsa-miR-92a-1-5p, hsa-miR-92a-2-5p, hsa-miR-92a-3p, hsa-miR-92b-3p, hsa-miR-93-3p, hsa-miR-93-5p, hsa-miR-934, hsa-miR-935, hsa-miR-937-5p, hsa-miR-939-3p, hsa-miR-939-5p, hsa-miR-940, hsa-miR-942-5p, hsa-miR-95-5p, hsa-miR-9500, hsa-miR-96-5p, hsa-miR-98-3p,
hsa-miR-98-5p, hsa-miR-99a-5p, hsa-miR-99b-3p
